Gene list: Antigen-peptide-transporter 2 deficiency
Species: Homo sapiens
Database: Enrichr library Rare Diseases AutoRIF ARCHS4 Predictions
Set type: genes associated with a disease
Resource: https://amp.pharm.mssm.edu/geneshot/

Genes (200):
PILRA, ADORA2A, IFI35, TFEB, FERMT3, STX11, NFKBIE, CD53, STAT5A, HLA-DQB1, NCKAP1L, PTK2B, RNF19B, ISG20, MGAT1, CYBA, TNFAIP2, CD68, TLR8, NOD2, OSCAR, GPR132, PTAFR, LITAF, MAN2B1,
MYO1G, ALOX5, ADGRE2, PARP12, LCP1, GPSM3, DOK3, CD40, NADK, CASP1, SIRPA, PRKCD, TYROBP, SH3BP1, TCIRG1, PLEKHO1, OGFR, CD4, EMILIN2, LSP1, ITGAX, SPI1, SLC43A2, PPP1R18, SMAP2,
RHOG, CYTH4, CTSH, GPR84, CD48, ELF4, GMIP, VSIR, ADA2, DHX58, OAS1, TBXAS1, IRF1, SLC15A3, THEMIS2, CASP5, PPM1M, NLRC5, ADAM8, SHKBP1, VAV1, MX2, HLA-E, VASP, LILRB3,
ARHGAP30, HLA-C, ARHGAP4, NINJ1, SBNO2, NCF1B, LRRC25, AOAH, RPS6KA1, CSF2RB, TRAF1, PLAUR, RAC2, GRAMD1A, SIGLEC9, NAGK, NCF1, EHD1, LILRA6, SQOR, LGALS9, NCF2, ZC3H12A, ARHGAP9, LILRB2,
MYO9B, TRIM25, PTPN6, APOBR, AKNA, PARP10, LCP2, ADCY7, ADGRE5, SIGLEC1, RUNX3, PLEKHO2, HCLS1, HLA-B, CCDC88B, HLA-DRB1, LYN, WAS, CYTH1, STXBP2, FMNL1, MSC, NFAM1, SLAMF1, SECTM1,
PIK3R5, ARHGAP27, TNFRSF1B, PLCB2, TYMP, NCF4, IFNGR2, TOM1, MOB3A, MYD88, NFKB1, NCF1C, SELPLG, SOCS1, RIN3, TNIP1, OAS2, CD274, CSK, CTSS, ARPC1B, LILRB1, ARAP1, SASH3, HLA-A,
IL4R, GBP2, WIPF1, PIK3CD, IRF5, CTSZ, MPEG1, NFKB2, FCGRT, TICAM1, SIPA1, EFHD2, ARRB2, CCR5, TNFAIP8, C5AR1, TAP1, DOCK2, RASSF5, ARHGAP45, AP5B1, RELB, PIK3AP1, IFI30, LAPTM5,
ITGAM, BCL3, FGD2, SLAMF7, LILRB4, UNC93B1, HLA-DPB1, MYO1F, IRF9, HCK, TNFRSF14, GRN, STAT6, AMPD3, IL10RA, FCER1G, TLR2, CDC42SE1, PSD4, FGR, IRF7, HK3, HELZ2, CORO1A, CCR1
